GO term: regulation of macrophage inflammatory protein 1 alpha production
Species: Rattus norvegicus
Database: Gene Ontology annotations
Description: Any process that modulates the frequency, rate, or extent of production of macrophage inflammatory protein 1 alpha.
Identifier: GO:0071640
Synonyms: regulation of CCL3 production; regulation of chemokine (C-C motif) ligand 3 production; regulation of MIP-1a production
Parent terms: is a regulation of chemokine production
Regulates: regulates macrophage inflammatory protein-1 alpha production
Child terms with annotated genes: negative regulation of macrophage inflammatory protein 1 alpha production (3); positive regulation of macrophage inflammatory protein 1 alpha production (4)
Aspect: biological process
Evidence codes: ISO sequence orthology

Genes annotated directly (1):
- Trem2 (triggering receptor expressed on myeloid cells 2): involved in, ISO

Further genes annotated to more specific terms (7):
Hmgb1, Arg2, Camp, Sirpa, Mefv, Mcoln2, Trpv4
